microRNA set: glycogen synthase activity transferring glucose-1-phosphate
Species: Homo sapiens
Database: miEAA, miRPathDB GO Molecular function mature

microRNAs (1):
- hsa-let-7b-5p
